neutrophil migration
Homo sapiens, miEAA, miRPathDB GO Biological process mature

microRNAs (2):
hsa-miR-146a-5p, hsa-miR-199a-5p
